ZZZ3 (zinc finger ZZ-type containing 3)
Homo sapiens, ChEA3 tissue library, upper GI

Content: genes co-expressed with the factor in samples of this tissue

Co-expressed genes (300):
RPL12P24, KLF3P1, KCTD9P5, COP1P1, RP11-142L4.3, MYO5BP3, RPL23AP91, RP11-351E7.2, RP11-463J7.3, P2RX2, RP11-582E3.4, HMGA1P3, ZNF784, EMBP1, RPL3L, RPS24P13, FAM185A, RBM15, RP11-130L8.3, PLEKHA8P1, RP11-777B9.4, EFCAB13, RPSAP53, SLC25A12, RP11-40B20.1,
RP11-255B23.1, RP11-1109M24.13, CCDC38, OTX1, AC013267.1, RPS15AP10, EEF1GP2, MTCO1P53, RNF113A, SALL3, RP11-318A15.7, NOX3, RP1-191J18.65, PCDHA6, RP11-15E18.5, CCDC177, AC019097.7, CAMK2G, ZCWPW2, C5orf22, BEND5, DCAF5, CLBA1, AC140076.1, CTD-2312P21.1,
AC009133.22, OLIG2, MSRA, LATS1, RP11-314A20.1, KB-1396H2.2, C7orf25, NDUFAF8, SETP12, SUPT7L, HMGB1P5, MVB12B, NOXRED1, EVI5, C11orf97, PRR18, FBXO16, UPRT, SLC36A3, PHF14, CATSPERH, SSX13P, IFT22, COL11A1, ATP1B4,
AC005281.1, NR3C1, KCNIP2, MEOX1, RSPH10B2, GREP1, B3GLCT, ENPEP, DHODH, L3MBTL3, WDR7, ZBED6, PCDHB19P, RP11-460I13.6, COG6, EDA, CD70, NISCH, KLF12, NSG2, HRH1, CAT, WDR88, ISM1, CCDC82,
SNAPC3, ATP7A, THG1L, TMCO1, AC006042.8, ZNF276, SEMA3B, SPIRE1, SNX13, CTD-3214H19.4, EIF1AXP1, PCDHB11, MBLAC2, BBS10, HEATR4, SLC22A8, ACKR2, DNM1L, EXOC3L4, POSTN, RP5-828K20.1, SMYD4, NME6, ZFC3H1, RP11-16F15.2,
RHBDD1, SRP19, SH2D4A, CAVIN4, RP11-182N22.7, SLC9A7P1, BARX1, PLEKHS1, ZNF513, RP11-734E19.1, ELOCP33, KLHDC9, SOX1, UBE2FP3, AC125232.1, MKLN1, PHEX, FIZ1, GTPBP8, C22orf46P, RBMY2FP, MATR3, RARS1, GXYLT1, RIMS2,
DAP3, NEDD4L, VWA2, KATNBL1P2, RP11-505K1.1, RP11-267M23.7, POLDIP3, AC009313.2, HORMAD2, MYOZ3, NPM1P8, RP11-231P20.2, FAM86FP, CPSF6, TPM3P9, UCMA, SNX12, RP11-104G3.7, PSMD9, CNTN6, RNGTT, TSEN2, RP11-460N11.2, MED28, RP11-417L14.1,
PTDSS2, DRD4, BRWD3, NDUFB4P1, ABCA5, GCM2, PYY, EEF1A1P36, PTPRD, RP11-686D22.7, RPL9P31, ZNF649, NXT1P1, MRTFB, SLC25A39P1, MYL12BP2, POLG, AP3B1, CLRN1, CTD-3066C23.1, LRRTM3, QSER1, AGPAT4, ANKRD18DP, ZHX1,
TIAM2, RPA4, ZNF585B, LIPC, LRRC70, EPM2AIP1, KMO, ADA2, SCART1, SEC14L4, PRKACB, BORCS8, RP11-366M4.2, UQCRB, NEBL, YWHAZP6, SF3A3, C14orf93, STING1, KIAA0319, C6orf89, PDCD2, NINL, SLC39A10, SLC25A53,
DPY19L1P1, SYNJ2BP, SH3YL1, KLHL29, ZKSCAN4, NPM1P33, ASH1L, JOSD2, IMMP1L, DDO, CCDC13, EPC2, TUBBP5, EEF1A1P14, AC008565.1, RP11-1042B17.2, MTND5P10, SLC25A4, TBPL2, HCCS, SCGB2A1, LDLRAD2, ZNF444, PRRC2C, PDE6G,
ADGRG2, SGCA, HELQ, KCNJ6, DCAF7, CCT6A2P, LRRC37A5P, GCSHP5, ANKLE1, SLC12A5, GCSH, NUDT12, PCDH19, NEFH, AP1AR, RBBP8NL, VPS13B, MAP3K2, CHKB-CPT1B, CYP4F12, EXO5, RPL21P129, WWP1, DDX17, ADHFE1,
KRTAP5-4, SLC35B1, SUGCT, ANKRD49, VWDE, HBA2, CLDND2, SLC5A3, TBC1D4, PDIK1L, CAAP1, GRAMD2A, PTX3, CCNT2, MYO15B, NTPCR, BAG2, ZNF10, RP1-130L23.1, NGF, SAXO2, THAP2, GATAD2A, IL1RAPL1, VGLL1
